# EIF2AK1 (eukaryotic translation initiation factor 2 alpha kinase 1)

Organism: Homo sapiens
Source: KEA3, STRING library
Content: functional partners from STRING

Associated proteins (907):
A1BG-AS1, AAR2, AARS1, AARS2, AASDH, AASDHPPT, AASS, ABCA3, ABCB10, ABCB8, ABCB9, ABCE1, ABCF1, ABCF2, ABCF3, ACACA, ACACB, ACP1, ACSF2, ACSF3, ADGRA2, ADGRB3, ADI1, ADK, ADPGK,
AFG1L, AFG3L2, AGXT, AHCY, AHSP, AIMP1, ALAD, ALAS1, ALAS2, ALB, ALDH18A1, AMN1, ANG, ANKIB1, ANKRD45, ANKRD49, AP2A1, AP2A2, AP3B1, APRT, ARC, ARHGAP29, ARHGAP45, ASCC3, ASMTL,
ASNS, ASNSD1, ASS1, ATF3, ATF4, ATF5, ATF6, ATF6B, ATG12, ATG5, ATG7, ATIC, ATP5F1B, ATR, ATRX, AUH, BACE1, BACH1, BBOX1, BCCIP, BCS1L, BECN1, BOLA2, BOLA2B, BOLA3,
BRF1, BRIX1, BTBD19, BTBD7, BTBD9, BZW1, BZW2, C18orf32, C2CD4C, CAD, CALR, CALY, CAPRIN1, CARM1, CARNS1, CARS1, CARS2, CASC3, CASP3, CCDC124, CCDC85A, CCNA2, CCNB1, CCNB2, CDA,
CDC23, CDC37, CDC37L1, CDK3, CDK6, CDKN2AIP, CELF1, CHAC1, CLDND2, CLUH, CNTNAP3, COASY, COL28A1, COPS3, COQ3, CPOX, CPS1, CREB3L1, CREB3L2, CREB3L3, CRPPA, CSDE1, CSNK1D, CSNK1E, CTH,
CTNNA1, CTNNA2, CTNNA3, CTNNAL1, CTPS1, CTPS2, CTU1, CUL7, CYP1A1, CYP2B6, CYREN, DAAM1, DAAM2, DAB2IP, DALRD3, DARS1, DARS2, DAW1, DBR1, DCAF11, DCAKD, DCP1A, DCP2, DCTPP1, DDIT3,
DDX20, DDX6, DDX60, DDX60L, DELE1, DENR, DHFR, DHFR2, DHX30, DHX58, DHX9, DICER1, DIMT1, DIP2A, DIP2B, DIP2C, DIRC3, DIS3, DIS3L, DIS3L2, DISP3, DKC1, DNAJC3, DOCK4, DPAGT1,
DPF2, DPF3, DROSHA, DTX3L, E2F1, E2F2, E2F3, E2F4, E2F5, E2F6, E2F7, E2F8, EAF1, EARS2, EBNA1BP2, EDC4, EDEM1, EDF1, EEF1A1, EEF1A2, EEF2, EEFSEC, EFL1, EFTUD2, EIF1,
EIF1AX, EIF1B, EIF2A, EIF2AK2, EIF2AK3, EIF2AK4, EIF2B1, EIF2B2, EIF2B3, EIF2B4, EIF2B5, EIF2D, EIF2S1, EIF2S2, EIF2S3, EIF3A, EIF3B, EIF3C, EIF3CL, EIF3H, EIF3M, EIF4A1, EIF4A2, EIF4A3, EIF4B,
EIF4E, EIF4E1B, EIF4E3, EIF4EBP1, EIF4EBP2, EIF4G1, EIF4G2, EIF4G3, EIF5, EIF5A, EIF5A2, EIF5AL1, EIF5B, EIF6, ELAC1, ELAC2, ELFN1, ELFN2, EP300, EPB41L3, EPHX2, EPRS1, ERBIN, ERGIC3, ERN1,
EXOC7, FAAH, FAAH2, FARS2, FARSA, FARSB, FASLG, FBH1, FBXL12, FBXL13, FBXL14, FBXL15, FBXL16, FBXL17, FBXL19, FBXL22, FBXL3, FBXL4, FBXL6, FBXL7, FBXL9P, FBXO39, FBXW8, FDXACB1, FECH,
FHDC1, FKBP4, FKBP6, FMN1, FMN2, FMNL1, FMNL2, FNIP1, FNIP2, FST, FTSJ3, FXR1, G3BP1, G3BP2, GAPDH, GAPDHS, GARS1, GART, GATB, GCA, GCH1, GCN1, GFM1, GFM2, GFPT1,
GLRX5, GMPR, GMPR2, GMPS, GPD1, GPD1L, GPD2, GPI, GRAP2, GRID2IP, GRWD1, GSE1, GSPT1, GSPT2, GTF2H4, GTPBP10, GTPBP6, GUF1, HAL, HAMP, HARS1, HARS2, HDAC1, HDDC3, HELZ2,
HGD, HIC2, HIVEP3, HMBS, HMGCL, HMGCLL1, HMOX1, HMOX2, HNRNPCL1, HR, HSCB, HSP90AA1, HSP90AB1, HSP90B1, HSPA12A, HSPA12B, HSPA13, HSPA14, HSPA1A, HSPA1B, HSPA1L, HSPA2, HSPA4, HSPA4L, HSPA5,
HSPA6, HSPA8, HSPA9, HSPBP1, HSPH1, HUNK, HYOU1, IARS1, IARS2, IDH3A, IDH3B, IDH3G, IFRD1, IGBP1, IGF2BP2, IL4, IMP3, IMPA1, IMPA2, IMPACT, IMPDH1, IMPDH2, INF2, IP6K1, IP6K2,
IP6K3, IPMK, IPO11, IPO4, IPO5, IPO7, IPO8, IREB2, ISCU, ITM2B, ITPKB, ITPKC, JARID2, JUN, JUNB, JUND, KARS1, KDM2A, KDM2B, KDM5A, KDM5B, KDM5C, KDM6A, KDM6B, KLHDC4,
LAP3, LARS1, LARS2, LDHA, LDHAL6A, LDHAL6B, LDHB, LDHC, LGI2, LPGAT1, LRFN2, LRRC47, LRRC4C, LSM1, LST1, LTV1, MAF1, MALSU1, MAP3K14, MAPK1, MAPK3, MARCHF4, MARS1, MARS2, MAT1A,
MAT2A, MB, MBTPS1, MBTPS2, MCAT, MDH1, MDH1B, MDH2, MELK, MEP1A, METTL15, MFAP1, MGST3, MICAL2, MINDY1, MINDY2, MKRN1, MLEC, MLST8, MOV10, MPST, MRE11, MRI1, MRM1, MRM3,
MRPL12, MRPL13, MRPL15, MRPL16, MRPL17, MRPL2, MRPL20, MRPL21, MRPL22, MRPL27, MRPL3, MRPL32, MRPL33, MRPL39, MRPL4, MRPL44, MRPL45, MRPL58, MRPS10, MRPS11, MRPS15, MRPS16, MRPS2, MRPS5, MRPS6,
MRPS9, MRRF, MRTO4, MSH2, MSRA, MT-CO1, MT-CO2, MT-CYB, MT-ND2, MT-ND4, MTFMT, MTG2, MTHFD2, MTHFD2L, MTIF2, MTIF3, MTOR, MTRF1, MTRF1L, MTRFR, MYB, MYBL1, MYBL2, MYCT1, MZF1,
NAF1, NAMPT, NANS, NAPEPLD, NAPRT, NARS1, NARS2, NDUFAB1, NDUFB11, NEIL3, NENF, NFE2L2, NFKBIA, NFKBIB, NFS1, NFU1, NIM1K, NME8, NOB1, NOC3L, NOP2, NOP53, NOP56, NOP58, NOX4,
NPEPL1, NPM1, NPRL3, NPSR1, NTHL1, NTPCR, NUTF2, OGFOD1, OLA1, OSGEP, OSGEPL1, P4HB, PABPC1, PAFAH2, PAICS, PAIP1, PANK4, PARK7, PARS2, PASK, PBLD, PCLAF, PCMT1, PCMTD1, PCMTD2,
PCNA, PDCD11, PDCD5, PDF, PDPK1, PGK1, PGK2, PHACTR2, PHB2, PHGDH, PHLPP1, PI4KA, PI4KB, PIK3C2A, PIK3C2B, PIK3C2G, PIK3C3, PIK3CA, PIK3CB, PIK3CD, PIK3CG, PIK3R4, PIM1, PIM2, PIM3,
PINK1, PISD, PKMYT1, PLA2G7, PLEKHG5, PLPBP, PMM1, PMM2, PNKD, PNMA8B, POLD1, POLG2, POLH, POLI, POLK, POLR1A, POLR1B, POLR1C, POLR2A, POLR2B, POLR2C, POLR3A, POLR3B, PPIH, PPP1CA,
PPP1CB, PPP1CC, PPP1R15A, PPP1R15B, PPP1R18, PPP3CA, PPP3CB, PPP3CC, PPP4C, PPP6C, PRDM10, PRKAA1, PRKAA2, PRKDC, PRMT1, PRMT3, PRMT8, PRPF19, PRPF31, PRPF4, PRPF6, PRPS1, PSEN1, PSMC1, PSMD6,
PTDSS1, PTGES3, PTGES3L, PTRH1, PTS, PUM3, PUS1, PUS3, PUSL1, PWP1, QRSL1, QTMAN, QTRT1, QTRT2, RACK1, RAD51, RANBP6, RARS1, RARS2, RASA1, RASAL2, RASAL3, RASL12, RASSF2, RB1,
RBKS, RBL1, RBL2, RBM14, RBM25, RCC1, REV1, REXO2, RFC3, RFK, RHBDL3, RHNO1, RIC1, RIGI, RIPOR1, RIPOR2, RNASE1, RNASEL, RNF157, RNH1, RPIA, RPL10, RPL10L, RPL11, RPL13A,
RPL17, RPL23, RPL23A, RPL27A, RPL3, RPL36A, RPL36AL, RPL39, RPL39L, RPL3L, RPL4, RPL7, RPL7L1, RPL8, RPL9, RPLP0, RPLP1, RPLP2, RPS13, RPS14, RPS15, RPS15A, RPS16, RPS18, RPS19,
RPS2, RPS20, RPS3, RPS4X, RPS6, RPS6KB1, RPS9, RPSA, RPSA2, RPTOR, RRAGA, RRAGB, RRP8, RSAD1, RTCB, RUVBL1, RWDD1, RWDD4, SARS1, SARS2, SART1, SCLY, SCYL2, SDHC, SEC61A1,
SEC61A2, SEL1L, SEPHS1, SEPHS2, SGK3, SH3PXD2A, SH3PXD2B, SHMT1, SHMT2, SIL1, SLC11A1, SLC11A2, SLC20A1, SLC20A2, SLC25A26, SLC2A10, SLC2A12, SLC2A13, SLC2A6, SLC2A8, SLC7A5, SLC9A8, SLC9C2, SLITRK1, SLITRK3,
SMC5, SMG1, SMKR1, SNRPC, SOD2, SPG7, SPO11, SRI, SRP54, SRSF4, SRSF5, SRSF6, SSB, STAU1, STAU2, STK11, STK32B, STK32C, STK38, STK40, SUCLG1, SUPT5H, SYNGAP1, TAF4, TAF4B,
TAF5L, TALDO1, TAP1, TAP2, TAPBPL, TARBP1, TARBP2, TARS1, TARS2, TARS3, TBCE, TDO2, TDRD5, TEX2, TFB1M, TFB2M, TGFBRAP1, THG1L, THNSL1, THNSL2, THUMPD1, TIA1, TIAL1, TIMM44, TK1,
TLK1, TLK2, TLR4, TMEM116, TNFRSF10B, TNFRSF21, TOP2A, TOP2B, TOP3A, TOP3B, TPI1, TRAM2, TRAP1, TRIB1, TRIB2, TRIB3, TRIL, TRIM6, TRIT1, TRMT6, TRMT61A, TRMT61B, TRMU, TRNT1, TRRAP,
TRUB1, TRUB2, TSC2, TSEN2, TSEN34, TSFM, TSR1, TSSK1B, TSSK2, TSSK3, TSSK4, TSSK6, TST, TTBK1, TTBK2, TTF2, TTK, TTLL12, TTLL5, TUFM, TXNRD1, TYMS, UBE3C, UBIAD1, UBQLN4,
UBXN7, UEVLD, UGDH, UNK, UQCRFS1, UROD, UST, UTP14A, UTP14C, VARS1, VARS2, VCL, VPS29, VPS39, VRK1, VRK2, VRK3, WARS1, WARS2, WDFY3, WDFY4, WDR31, WDR36, WEE1, WEE2,
WFS1, WRNIP1, XBP1, XPOT, XRN1, XRN2, YARS1, YARS2, YBEY, YME1L1, ZBTB21, ZBTB24, ZBTB26, ZBTB39, ZC3H15, ZC3H3, ZFP14, ZFP28, ZMYND10, ZNF154, ZNF174, ZNF264, ZNF3, ZNF432, ZNF490,
ZNF500, ZNF594, ZNF606, ZNF699, ZNF862, ZNHIT2, ZSCAN1
